PRPH
Homo sapiens, Harmonizome dataset NURSA Protein-Protein Interactions

peripherin. This gene encodes a cytoskeletal protein found in neurons of the peripheral nervous system. The encoded protein is a type III intermediate filament protein with homology to other cytoskeletal proteins such as desmin, and is a different protein that the peripherin found in photoreceptors. Mutations in this gene have been associated with susceptibility to amyotrophic lateral sclerosis. [provided by RefSeq, Jul 2008] (NCBI Entrez Gene Database, 5630)

Link: http://www.ncbi.nlm.nih.gov/gene/5630
Set type: interacting protein
Association: protein-protein associations by co-occurrence of proteins in complexes recovered using IP-MS
Measurement: protein complex by immuno-precipitation followed by mass spectrometry

Genes (9):
TUBA1A, MVP, BAG2, RFC1, ZYX, RAD51, PTBP2, DES, FLACC1
